GO term: eukaryotic translation initiation factor 2B complex
Species: Schizosaccharomyces pombe
Database: Gene Ontology annotations
Description: A multisubunit guanine nucleotide exchange factor which catalyzes the exchange of GDP bound to initiation factor eIF2 for GTP, generating active eIF2-GTP. In humans, it is composed of five subunits, alpha, beta, delta, gamma and epsilon.
Identifier: GO:0005851
Synonyms: eIF-2B; eif2B
Parent terms: is a guanyl-nucleotide exchange factor complex; part of cytoplasm
Aspect: cellular component
Evidence codes: IBA biological aspect of ancestor; IDA direct assay; IEA electronic annotation; IPI physical interaction

Genes annotated directly (5):
- gcn3 (translation initiation factor eIF2B alpha subunit Gcn3): part of, IDA PMID:26901872; IPI PMID:26901872; IDA PMID:27023709; IDA PMID:31048492; 2 more
- tif222 (translation initiation factor eIF2B beta subunit): part of, IDA PMID:26901872; IPI PMID:26901872; IDA PMID:27023709; IDA PMID:31048492; 2 more
- tif223 (translation initiation factor eIF2B gamma subunit tif223): part of, IDA PMID:26901872; IPI PMID:26901872; IDA PMID:27023709; IDA PMID:31048492; 2 more
- tif224 (translation initiation factor eIF2B delta subunit tif224): part of, IDA PMID:26901872; IPI PMID:26901872; IDA PMID:27023709; IDA PMID:31048492; 1 more
- tif225 (translation initiation factor eIF2B epsilon subunit tif225): part of, IDA PMID:26901872; IPI PMID:26901872; IDA PMID:27023709; IDA PMID:31048492; 2 more
